GO term: primary miRNA processing
Species: Saccharomyces cerevisiae S288C
Database: Gene Ontology annotations
Description: A process involved in the conversion of a primary microRNA transcript into a pre-microRNA molecule.
Identifier: GO:0031053
Synonyms: pri-miRNA processing; primary microRNA processing; primary miRNA modification
Parent terms: is a miRNA processing
Aspect: biological process
Evidence codes: NAS non-traceable author statement

Genes annotated directly (2):
- STO1 (Sto1p): involved in, NAS PMID:8811086
- CBC2 (nuclear cap-binding protein subunit CBC2): involved in, NAS PMID:8811086

Complexes and other annotated entities (1):
- Nuclear cap-binding complex: involved in, NAS PMID:8811086
